Negative Regulation of Signal Transduction (GO:0009968)
Homo sapiens, Enrichr library GO Biological Process 2026

Set type: genes annotated to a Gene Ontology biological process
Resource: http://www.geneontology.org/

Genes (316):
ACOD1, ACVR1, ADAMTS12, ADIPOQ, ADRB2, ADRB3, AGT, AGTR2, AHSG, AKT1, ANGPT1, APCDD1, APLN, APOD, APOE, APP, APPL1, ARRB1, ARRDC1, ASAH2, BCL2, BDNF, BEND6, BLVRB, BMP2,
BMP5, BPIFB1, BRAP, BTRC, CACTIN, CADM4, CARD16, CARD8, CBY1, CCL5, CCNC, CDK3, CER1, CHAC1, CILP, CITED1, CLEC12B, CREB3L1, CRY1, CSNK2A1, CSNK2A2, CTNNBIP1, CTNND1, CUL7, CX3CL1,
CX3CR1, CXCL8, CXXC4, DAB2IP, DACT1, DACT3, DCN, DEFB114, DEFB118, DKK1, DKK4, DLK1, DLK2, DLL1, DLL3, DLL4, EGFL7, EMILIN1, ENPP1, ENTREP1, EPHB2, EPN2, ERBB3, FBXW7, FBXW8,
FGF2, FRZB, FSTL3, GATA2, GATA4, GBA1, GDF15, GLI3, GLIS2, GPC1, GPC3, GPR108, GPR161, GPS2, GRB10, GRB14, GRB7, GSK3A, GSK3B, HERC4, HEY1, HEY2, HGS, HHEX, HHIP,
HIC1, HIF1AN, HMGXB4, HRG, IFT122, IGFBP3, IGFBP5, IL10, IL11, IL11RA, IL12A, IL12B, IL1B, IL2RG, IL36RN, IL37, IL6, IL6ST, IL7, IL7R, INPP5D, INPP5K, INPPL1, IRAK3, IRS1,
KANK1, KCTD1, KCTD21, KCTD6, KIF26A, KIF7, KLK14, LACRT, LEPROT, LEPROTL1, LFNG, LGMN, LGR4, LILRA2, LILRB4, LRP1, LRPAP1, LRRC14, LTF, LYN, MAGEA1, MAPK8IP2, MAPKAP1, MAZ, MDFI,
MEGF8, METTL3, MFHAS1, MGRN1, MMP14, MMRN1, MMRN2, MOSMO, MPIG6B, MTOR, NCK1, NCOA2, NDRG4, NEDD4, NEURL1, NFATC1, NFKBIL1, NHERF1, NKD1, NKD2, NKX3-1, NLK, NLRP12, NLRP2B, NOTUM,
NR1D1, NR2F2, NR4A2, NRARP, NXN, OTUD4, OVOL2, PALM3, PDCD6, PDE10A, PDE11A, PDE2A, PHACTR4, PID1, PIK3CB, PIP4K2A, PIP4K2B, PIP4K2C, PLEK, PPARG, PPEF2, PRKACA, PRKAR1A, PRKCB, PRKCD,
PRKCQ, PRKCZ, PTCH1, PTCH2, PTGIR, PTPN1, PTPN12, PTPN18, PTPN2, PTPN6, PTPRC, PTPRE, PTPRJ, PTPRT, QARS1, RAB23, RAB7B, RACK1, RB1, RBX1, RGS1, RGS13, RGS14, RGS16, RGS17,
RGS18, RGS19, RGS2, RGS20, RGS21, RGS4, RGS5, RGS7, RGS8, RITA1, RNF115, RNF43, RPGRIP1L, RPS6KB1, SEMA6A, SERPINE1, SFRP1, SFRP2, SFRP4, SFRP5, SH2B3, SHISA2, SIGIRR, SIRPA, SLAMF1,
SLC27A4, SLC2A10, SLC8A1, SLC8A3, SMAD3, SMAD5, SMPD1, SMPDL3B, SNCA, SOCS1, SOCS2, SOCS5, SORL1, SOST, SOSTDC1, SOX30, SPRED1, SPRED2, SPRY1, SPRY2, SPRY3, SPRY4, SQSTM1, SRMS, SUFU,
SULF1, SULF2, TAX1BP1, TAX1BP3, TCIM, THBS1, TICAM2, TLE1, TLR6, TMBIM1, TMBIM6, TNF, TNFAIP3, TNS2, TPT1, TRABD2A, TRABD2B, TREM2, TRIB1, TRIB3, TRIM32, TSKU, TSPAN15, TULP3, TYRO3,
UBASH3B, UBR5, UCN2, VCP, VGLL4, VHL, WIF1, WNT16, WWOX, WWP2, YTHDF2, YWHAB, YWHAE, ZBTB7A, ZNF653, ZNF675
